Curated Gene Ontology annotations of one organism
Evidence codes: EXP inferred from experiment; IDA direct assay; IGI genetic interaction; IPI physical interaction; ISS sequence or structural similarity

3-dehydroquinate synthase activity (molecular function, GO:0003856)
- aroB (3-dehydroquinate synthase): enables, ISS

5'-3' DNA helicase activity (molecular function, GO:0043139)
- pL2-03 (Probable plasmid replicative DNA helicase): enables, ISS

ATP hydrolysis activity (molecular function, GO:0016887)
- pL2-03: enables, ISS

DNA binding (molecular function, GO:0003677)
- chxR (Atypical response regulator protein ChxR): enables, IDA PMID:21057008; enables, IDA PMID:21775428; enables, IDA PMID:24646934

DNA-binding transcription factor activity (molecular function, GO:0003700)
- chxR: enables, IDA PMID:21775428; enables, IDA PMID:21057008; enables, IDA PMID:24646934

NAD binding (molecular function, GO:0051287)
- gap (Glyceraldehyde-3-phosphate dehydrogenase): enables, ISS

PTB domain binding (molecular function, GO:0051425)
- tarP (Translocated actin-recruiting phosphoprotein): enables, IPI with UniProtKB:P35568 PMID:20624904

S-adenosylmethionine-dependent methyltransferase activity (molecular function, GO:0008757)
- prmC (Release factor glutamine methyltransferase): enables, IDA PMID:15629922

SH2 domain binding (molecular function, GO:0042169)
- tarP: enables, IPI with UniProtKB:P42684 PMID:20624904; enables, IPI with UniProtKB:P29353 PMID:20624904; enables, IPI with UniProtKB:P27986 PMID:20624904

cysteine-type deubiquitinase activity (molecular function, GO:0004843)
- cdu2 (Deubiquitinase and deneddylase Dub2): enables, ISS
- cdu1 (Deubiquitinase and deneddylase Dub1): enables, ISS

deNEDDylase activity (molecular function, GO:0019784)
- cdu2: enables, ISS
- cdu1: enables, ISS

glyceraldehyde-3-phosphate dehydrogenase (NAD+) (phosphorylating) activity (molecular function, GO:0004365)
- gap: enables, ISS

identical protein binding (molecular function, GO:0042802)
- chxR: enables, IDA PMID:21057008; enables, IDA PMID:21775428; enables, IDA PMID:24646934

protein binding (molecular function, GO:0005515)
- tarP: enables, IPI with UniProtKB:P68135 PMID:17028176

protein homodimerization activity (molecular function, GO:0042803)
- chxR: enables, IDA PMID:21057008; enables, IDA PMID:21775428; enables, IDA PMID:24646934

protein methyltransferase activity (molecular function, GO:0008276)
- prmC: enables, IDA PMID:15629922

protein serine kinase activity (molecular function, GO:0106310)
- pkn1 (Serine/threonine-protein kinase Pkn1): enables, EXP PMID:14500499
- pknD (Serine/threonine-protein kinase PknD): enables, EXP PMID:14500499

protein-glutamine N-methyltransferase activity (molecular function, GO:0036009)
- prmC: enables, IGI with UniProtKB:P0ACC1 PMID:15629922

sequence-specific DNA binding (molecular function, GO:0043565)
- chxR: enables, IDA PMID:21775428; enables, IDA PMID:21057008; enables, IDA PMID:24646934

transcription cis-regulatory region binding (molecular function, GO:0000976)
- chxR: enables, IDA PMID:21057008; enables, IDA PMID:21775428; enables, IDA PMID:24646934

cytoplasm (cellular component, GO:0005737)
- aroB: located in, ISS

extracellular region (cellular component, GO:0005576)
- cdu2: located in, ISS
- cdu1: located in, IDA PMID:18503636

pathogen-containing vacuole membrane (cellular component, GO:0140221)
- incE (Inclusion membrane protein E): located in, IDA PMID:10447885
- incA (Inclusion membrane protein A): located in, IDA PMID:9826388
- incF (Inclusion membrane protein F): located in, IDA PMID:10447885
- incG (Inclusion membrane protein G): located in, IDA PMID:10447885
- incD (Inclusion membrane protein D): located in, IDA PMID:10447885

periplasmic space (cellular component, GO:0042597)
- tolB (Protein TolB homolog): located in, ISS

negative regulation of apoptotic process (biological process, GO:0043066)
- tarP: involved in, IDA PMID:20624904

positive regulation of DNA-templated transcription (biological process, GO:0045893)
- chxR: involved in, IDA PMID:21057008; involved in, IDA PMID:21775428; involved in, IDA PMID:24646934

protein deneddylation (biological process, GO:0000338)
- cdu2: involved in, ISS
- cdu1: involved in, ISS

protein deubiquitination (biological process, GO:0016579)
- cdu2: involved in, ISS
- cdu1: involved in, ISS

Organism: Chlamydia trachomatis L2/434/Bu
